Organism: Mus musculus
Source: Gene Ontology annotations
Aspect: molecular function
Evidence codes: IBA biological aspect of ancestor; IDA direct assay; IEA electronic annotation; IMP mutant phenotype; ISO sequence orthology; ISS sequence or structural similarity

Genes annotated directly (2):
- Sirt6 (sirtuin 6): enables, IDA PMID:31002797; IEA; ISO
- Sirt7 (sirtuin 7): enables, IMP PMID:27225932; IMP PMID:31226208; IMP PMID:31256246; ISS; 3 more

GO term: histone H3K18 deacetylase activity, NAD-dependent
Catalysis of the reaction: histone H3 N6-acetyl-L-lysine (position 18) + NAD+ + H2O = histone H3 L-lysine (position 18) + 2''-O-acetyl-ADP-D-ribose + nicotinamide. This reaction transfers an acetyl group attached to a lysine residue in H3K18 to NAD, producing nicotinamide.
Identifier: GO:0097372
Synonyms: NAD-dependent histone deacetylase activity (H3-K18 specific); NAD-dependent histone H3-K18 deacetylase activity; NAD-dependent histone H3K18 deacetylase activity
Parent terms: is a histone deacetylase activity, NAD-dependent; is a histone H3K deacetylase activity
